# NOTCH1 (notch receptor 1) (part 2 of 4)

Organism: Homo sapiens
Source: TFLink, small- and large-scale evidence

Targets, continued:
PHF8, OAZ3, EPB41L4B, C1orf56, CD55, RELT, CD79B, C19orf44, ERVK3-1, JTB, PLAA, ZBTB32, PFDN5, MAD2L1, NOC2L, ETV3, RMI1, SLC61A1, MTFP1, FAM182B, SOS2, SYNE2, SEC11C, MTMR4, TYRO3,
SEC61B, ACTR3C, CEP170, HS3ST1, NDUFC1, PLPBP, PFDN2, EZH1, ZNHIT3, P2RY1, SPIN2A, UGGT1, PTPN23, STYXL1, RNF34, IFIT5, ARHGAP25, GALR2, RMND1, DDX23, POC5, WNT2B, RPL21, MID2, DOCK2,
PSMB6, ANKH, ZIC3, SYCE1L, ATF4, CCDC78, RTEL1, NFKB1, TOP2B, ARID3B, SLC26A6, INAFM1, FAM111A, GOLM2, AP5B1, SPNS3, MAP6D1, TANGO6, ASB8, CLGN, TMEM92, SMNDC1, RPL7L1, TRAT1, EID2,
CATSPERT, KLRB1, MTMR2, NEK7, MAF, GPR183, AMD1, TOMM5, CALR3, ATP13A4, NFE2L3, METTL25B, CCDC183, CD80, IPCEF1, PPAT, FHIT, STKLD1, ING5, DNAL1, HBS1L, ERCC5, STAMBP, ULK3, GGA1,
ZMAT4, OTUD4, CFAP99, MCRS1, NDUFA10, CRIPAK, DPY19L4, SUSD6, COL4A6, TTLL13, INTS2, GFM2, ZDHHC1, NLGN2, B3GALNT2, FLAD1, MOB1A, ERCC6L2, DCTN2, CDC7, TIGD2, PSCA, RBM5, TAMALIN, ASXL1,
EHMT1, FEM1A, CINP, MANEA, CNN1, ITPRIPL1, SART1, MMGT1, BUB1B, RUFY2, ZNF43, ZNF3, LCP1, EPS15, LIX1, TP53, SFR1, C3orf18, ANTXR1, PHKB, MTERF1, TMEM14B, DARS2, RAB27A, ZNF583,
ZNF582, IGLV3-21, FMNL2, MED24, C14orf93, TIGD1, DDX5, ENO4, PTBP2, LEMD3, CDCA4, TMEM67, GLIS1, CCDC163, RIMKLB, CCAR2, PGBD4, DAGLB, TERF2IP, STX16, NFKBID, SRD5A3, KCNN3, PIGC, ZNF514,
SERP1, VHL, CDAN1, LRRC32, PEPD, MT2A, SNURF, CCDC6, QTMAN, PCP2, ATP6V0A4, GALK2, ZNF503, DNAJC13, SCAF8, LBHD1, ZFYVE21, EIF3B, MGMT, ARHGEF37, SCFD1, ZNF232, GADD45B, FLOT1, KCTD3,
POMK, GNPAT, CTH, GPR101, ARHGEF10, CEP152, IFIH1, TCIRG1, ARF5, UBE2M, CBX7, SLC25A16, ABTB3, VMP1, MYL6B, PRKAB1, ARID3A, OTUD6B, NRXN3, TMEM158, COG8, ZFP3, PGAM1, MON2, ABAT,
KCTD17, TRIM46, ERCC6, NEK9, PSMG2, ARHGEF15, CTU1, ATP7A, SPATA3, METTL13, SAMD13, SRC, RTKN2, FAM86C1P, LRRC20, AUH, GATA2, MRAS, CDK5, GNAI2, THAP4, CELF4, PDPR, PRDX3, BRD4,
VPS13D, UFD1, ADAMTS18, PRMT5, SUMO2, SH3GLB1, RPS20, ARAP2, HMCN2, RASSF2, HMGCS1, RAPGEF4, MNAT1, ILF2, BORCS6, ATL3, PPP2R5D, WNK3, RPS6KB2, SYNE1, MARCHF10, USP5, TMEM201, ARL8B, XRCC2,
SNRPN, RTN4RL2, METTL15, GALE, SLC39A14, ARL1, NUP62CL, PHF10, MARCOL, DNAJB5, TRIB1, FUT4, TUBB1, CLCNKB, TXNL4A, UBE2C, GCSH, PIGW, CMIP, CRYZ, CFAP77, GABPB2, GCC2, CRYGN, NF2,
PCSK5, PPP4R1, CAMK1D, NCAPD2, CALU, PSMD3, TMEM134, KLF10, FAM168A, THBS1, NKAIN4, MLH1, PYGB, CPPED1, FUS, DSG2, MMS19, GINS1, NRXN1, BAHD1, GRID1, APBA3, SMOC1, CD19, TMEM50A,
TNFRSF6B, MBOAT2, VCPKMT, SH3RF3, MRPL34, ZNF215, MS4A6A, FSAF1, SUPT6H, CCP110, WIPF1, ZDHHC6, BET1L, GNA11, ZDHHC14, RELCH, MSMO1, SLIRP, NOL3, GJA9, CPAMD8, TRIM58, ADH5, GIGYF2, SKIDA1,
SMIM1, ODF2L, ISYNA1, RPAIN, RIMS2, KLHL26, MBD6, HOXA6, SEPTIN6, ZNF749, DDX25, SPEN, SRGN, PEX39, HDGFL3, TUBD1, GEMIN2, PHKA2, ATP6V0E2, ARHGAP33, CXCR1, CARD8, CGAS, TMEM60, TMEM203,
PRCC, THOC1, ZNF230, OTUD3, ME2, KIAA1210, SLC30A5, TM6SF1, PPP1R3B, SMO, ZNF525, CCDC57, OR6M1, ZNF625, FBXO48, SAMTOR, BOP1, AGPAT1, SEPTIN1, RNF215, ACTB, ZSWIM7, LCMT2, SMLR1, MPZL3,
ZSCAN9, C12orf76, BCAP31, CREB1, AANAT, ZC3H4, ERGIC1, NHLRC2, ADI1, CYB5D1, UBXN4, CLEC1B, MBOAT7, ZZZ3, FAM161A, PNRC2, SCAMP2, S1PR3, CTDSP1, RBM25, ATP7B, SEC24B, FMN1, ZNF76, SPHK2,
SHPK, TMEM170B, LY86, MED14, TAFA4, DUS3L, PIBF1, AGFG2, CDK5R1, PIAS1, EFHD2, BPGM, SLC33A2, TLR10, TERT, ZNF671, DUSP13B, TRAC, LRIG1, IFRD2, IER5, ARL16, HMX3, MRGBP, EBP,
CIP2A, SURF2, NPBWR2, STAT2, ETAA1, MIGA1, ZNF2, ABHD8, ESPNL, SPATA6, RAB26, SIRT1, CARD14, H2AC21, RRP9, WIPF2, PAIP2B, OARD1, ARHGAP19, MADD, FCHO2, MRPS5, MEF2A, ASCL2, ZNF543,
CSNK1A1, LCK, RANBP9, TMEM128, PPIL4, XRRA1, RFT1, QNG1, CPNE1, FAS, SLC16A3, P2RY12, TBC1D13, GAPDH, TUBG1, XYLT1, MAST2, EVI2A, CDK20, TXLNB, TMEM144, DCTN3, ANAPC2, DNMT1, ZDHHC20,
KDELR2, HS3ST5, LTA4H, FIGNL1, LIG3, SORBS3, SMIM12, TRABD, NTS, HJV, ELOB, YPEL4, TMEM182, ICMT, EIF4A2, WDR48, NPTX2, NFS1, SNAI3, RPS3, CCNH, COMMD6, MINDY3, C7orf57, AURKA,
PCDH15, ZNF644, PARD6A, BLM, LIMS1, MAD2L1BP, PSMC3, GIMAP2, SEL1L3, EIPR1, BATF, AP3S2, ACTR5, SAP30, WDR6, SDC3, DDA1, ATG13, YLPM1, CCSER2, POM121L2, C22orf46P, ZNF396, TRAPPC10, WIPI1,
TMEM135, ACD, SUV39H2, ERBB3, MYORG, VBP1, ATP6V0C, UBE2H, ZNF829, TMEM167B, ZDHHC9, HIVEP2, SOWAHA, USP15, PAOX, ODAD2, CASP2, ANKRD24, CDK12, SAMSN1, ZNF510, CAPN5, ZNF92, ZNF292, PRMT2IP,
CCDC85A, SWT1, STON1, RNF186, MAL, NDFIP2, HRCT1, ID3, SYBU, MDC1, ZNF646, RBM11, NDUFS6, CLN5, SLCO5A1, SEMA3A, RGS3, ARL4C, RPRD1A, UTRN, TLCD4-RWDD3, RPL26, ALKBH2, NF1, FSTL1,
AIMP1, UBAC1, WDR31, PPIH, VPS13C, SLC31A1, CDCA7, HOOK2, RPN1, DNAJC30, RRM2B, POLD4, RNF217, DUS2, PLGRKT, OSM, PAAF1, WIPI2, NALCN, ZNF620, SGF29, TSFM, PTGR1, DBR1, TFB2M,
PDE1B, TMEM210, KLHL20, WDR38, GFM1, ERBIN, SHCBP1L, DDX39B, MRPL58, NPTN, DIP2A, API5, AHRR, ZNF441, ZNF221, IFT38, MRPS2, CYP4F3, PPP1R2, PRDM2, KCNH8, UBR7, RNF19B, TEX29, ATG3,
TM2D3, LAMA5, CEP95, CPEB2, FLYWCH2, CDK7, MLX, CILK1, ZC3H7B, RASAL1, GSTCD, NEK1, TMBIM6, ZNF614, FBXO38, TRIM3, KDM2B, EXOSC10, NSDHL, CRYGS, SEL1L, WDR13, EPB41L2, DENND1A, SLC25A4,
BCL2L12, NELFB, TDRD7, GTSF1L, CNR2, PRDM10, PNP, PSTK, GNAT2, ATP5MC2, RHCE, STK11, APOL6, RAB9A, GCA, TMEM160, DNAJC25-GNG10, ADAD2, HDDC3, LLGL1, ARFGEF1, MAFA, TMEM150A, BATF3, TAPBP,
SEZ6, HMGB3, PUDP, SELENOS, ZBTB3, ATP9B, SYCP2, TTI2, PRAF2, ZNF529, CAP1, AGPAT2, AQP7, EMC6, SGO2, LRBA, PEX5, CTXN2, MLXIPL, ATP8A1, NTAN1, TSPAN17, SPARC, ELF2, RPP14,
MACROD1, BCAN, MSRB2, ZNF470, AGRN, MFSD6, FZD1, ZMAT3, ZFP41, TEDC2, CREBBP, DGKI, MECOM, MOB3C, BLOC1S5, USP40, RNF146, CCDC138, STK25, SLC75A1, PORCN, USP9X, PGAP3, NMB, SYNGAP1,
C16orf89, MAP1LC3B2, APPL1, UGP2, DCAF1, DLGAP4, TRMT1, HEXIM2, ARMCX6, MPZL1, EPHB3, GALC, PCF11, TAF5, TMC7, UMODL1, APOLD1, SEC61A2, DPY19L3, TRGJ1, PLXNC1, WSB2, ECD, PNPO, FLRT2,
RASSF1, ZSCAN22, B4GALT6, CNTD1, MCOLN2, GLT8D1, ADAMTS1, NFATC4, CAPG, CCNI, PRICKLE4, ATAD5, TRIP4, MC4R, FAM199X, RPL23A, ISLR2, OR6C4, TIMM29, VCAN, FOXM1, SEMA3G, BSG, CEP83, SETDB1,
BICRAL, KIF21B, AK9, APPBP2, HSD17B4, NOA1, RWDD4, RPP38, GXYLT2, BTBD19, SAMD4B, MDP1, DYRK2, CD4, ADGRF3, NEURL1B, TC2N, ZNF354A, BSN, PITPNA, CSRP1, HSPA14, CD109, NALF2, VARS2,
IBTK, FAM110C, YARS2, MARCKSL1, CA11, NTN4, NOTCH3, RIOX1, GCSAM, HPS1, FAM117B, LAMB3, AGPS, DDX31, SCAPER, ROMO1, H2AC20, ZNF668, SLF1, SCFD2, THUMPD1, BNIP2, SH3BP5L, KLHL25, CPTP,
ADIPOR1, SLC12A5, DGKA, SCD, ZC2HC1A, RIOK1, FASTK, RAB3B, MAEL, CANT1, ROR2, HHEX, EGF, POLB, ALDH1B1, PPARG, ESF1, TMEM183A, CCL2, CDH3, H1-3, TXNRD2, ST6GAL1, DNAJC4, EMILIN3,
LRRK2, PTTG1, C17orf58, OGFOD3, SENP7, C19orf12, ACIN1, MTMR12, PDE3A, TTC32, ADSL, HNRNPC, IL23A, FBXO39, AP2S1, ARHGDIB, PFDN6, DDX11, SC5D, ABLIM3, ST3GAL3, ADGRG1, KAT2A, GIPC1, LPGAT1,
SLCO1A2, RUBCNL, MTERF4, HINT3, AP5M1, ZBTB33, ZNF174, TTYH2, RPL3L, NOP2, RANBP3, MRPL49, POFUT4, KIFC3, CD52, SCX, CHLSN, SLFN5, INPP5B, ZNF624, TBL3, RABIF, SYT17, PSMG4, PHTF1,
ADD1, SLC51A, YARS1, RMDN2, RHEB, SNX4, ACSF2, TMEM266, C8G, MIOS, MED13, SNX3, TCP11L2, PSMD8, DKK1, HELZ, MVD, POLR2K, ARID5B, AURKAIP1, MAPRE3, TLE3, ZNF101, PCDHGC3, LRP10,
MYRFL, PARP2, MCFD2, PPP2R1A, SPIN1, CERS6, PHF6, IPO13, SZT2, BAZ1B, ERCC2, NSMCE2, PPP6R2, RFX5, TOMM40, TRIR, TTC39A, MESD, CD40LG, ABI2, SIRT2, TMEM9, GCSAML, CTTNBP2, HDAC6,
SLC25A25, DROSHA, ZNF579, SGMS1, URM1, RRN3, ZNF266, POLA2, SHISA2, FHDC1, GPI, GFPT1, ST6GALNAC4, NTMT2, XYLB, CNOT3, TAOK1, STEEP1, NSUN2, CXCL2, CMC1, CMTM6, INPP5A, ADCK2, EXD3,
DHX37, CREG1, LOC400499, AKAP8, BCKDHB, CD320, PIP4P1, YWHAZ, B4GALT1, TPM1, UBA52, CC2D1A, DLX2, PRPF40B, AREG, MAPK8IP3, SPCS3, SACK1E, ICE2, DCAF13, POP4, FHAD1, PPP1R13L, KLHL6, PSPH,
MAGT1, RARA, ECEL1, CSDE1, FAM131A, LRRC1, PARP14, OAZ1, PABIR1, STRADB, TMEM235, STK16, RBM38, RABAC1, CSGALNACT2, YPEL3, UACA, RPF2, DNAH11, CETN1, MGME1, CFAP20, PPP2R1B, LRP4, BKGD,
PLXNA2, SCGB1D2, VCF1, OR5A2, PSMG1, FUCA1, DNAH14, ZNF665, RNF38, ATP11A, TAF9B, MAPKAPK5, FBXW5, CCDC148, FOXP2, IGF1R, ESRP1, EVI5, ADCK5, TIFA, ZSWIM1, KCNIP2, STXBP5, PPP4R3C, OSBPL2,
JAK3, EDIL3, BRAT1, PLEKHO2, PAFAH2, SLC15A4, KAZN, NOTCH1, ALG11, DOK5, CPNE8, SLC25A36, EZR, NT5M, AGPAT3, PRC1, CLDN6, LARS1, BCL2L1, BRD1, CHCHD7, ZCCHC18, CRADD, PDSS1, MTHFD2L,
PTPMT1, TBC1D2B, CFAP70, ARHGAP42, SEC23A, KIF18A, RNF208, TBL1XR1, IFNA16, ATP6AP1, LRCH4, POLR1F, SFTPA1, LMNA, PLSCR2, TGIF1, HIF1AN, TRAF7, TOB2, WASHC3, DCAF8, TBXAS1, CUL7, DTWD2, SNX32,
MYC, PPP3CB, KHDC4, NUMA1, C16orf46, SMAD7, WAC, MORN4, EGLN3, TMED9, COX4I2, P2RY10, HSD17B12, TRAK1, ARHGAP44, RAMAC, ZBTB10, MKNK2, ZBED6, DIRAS2, CHAT, CFAP141, ILDR1, PRKACA, RPL27A,
NINJ1, AVL9, PTPN4, PLCG2, UBE2T, IL17RD, ARHGAP29, UNC13D, ZNF772, SF1, MAP3K21, ARK2C, DAND5, POU6F1, CDH1, FAM174C, SLC49A4, KALRN, FCER2, PTPRD, CENPBD1P, ZBED3, KDELR1, ZNF879, TZMP1,
WDR97, FGF11, PAPOLG, DZANK1, DNAJC2, SSC5D, USP25, TBCD, TIMM8A, ASTL, LETM2, KANSL3, MSX1, CIAO1, DYNC1I2, SCAND1, NUP155, USP48, FBXL12, C12orf42, MUL1, BBS12, SUZ12, NAP1L1, MIF4GD,
HIC1, SFSWAP, LTBP2, VWA5A, PNPT1, NIBAN2, IFT80, SMC1A, TMA7, RNF13, PLXNA3, COX7A2L, SELENBP1, MED13L, PKNOX1, CACNB1, PHAF1, BUD23, TADA1, PRR5L, FBXW8, GMEB2, DSC3, CUL9, CHMP4A,
TAF7, PRELID3B, THOC6, GPAM, DDX6, INF2, SECTM1, GXYLT1, TP53RK, NGLY1, IPO7, NGDN, TOX2, HARBI1, ZSWIM9, ITGB1, CLK4, SYNJ1, PKN3, LYST, CNTRL, GUCY1A2, IDUA, YWHAG, MOK,
ARHGAP45, BOLA3, CIAO2A, IK, CASP7, CLDN16, ETV2, TUBA4A, MLYCD, KIF26B, CDC50A, ELAVL2, CPNE7, B9D2, PNO1, ZNF501, MED16, DIAPH3, H1-10, FOXK2, CLK3, MRPL12, PRR29, TMEM208, NAB2,
ANKRD40CL, DEPTOR, RAD51AP1, TIMM21, AVEN, IDNK, FLT3, STAU2, GUCA2B, NEU4, CLK2, NDUFB8, CFAP54, ZEB2, ANKIB1, PARG, DPYSL5, CDO1, FASTKD5, DNAAF8, SNAI1, GPSM1, PLAC9, DSCR8, ITGA7,
EEIG2, ARIH2, THOC3, APOE, DGCR2, PRKAG2, CUL3, TMEM181, PTGES2, PXN, LAMB1, NME2, DHX8, DDX41, IL21R, NANS, RPE, NUP88, ABHD13, PFKFB2, PELI1, SERPINI1, INSIG2, SLC67A2, ADAM17,
BFAR, UBXN11, ASB2, SKOR1, PAK4, GRID2, OTUD7B, ZNF669, FOXP1, PPRC1, DCTN1, FKBP2, SYNJ2BP-COX16, RHOBTB3, FAM228B, LPIN3, RETNLB, AASDH, TSPYL4, AKT1S1, CTDSPL2, UNG, ATP2A2, STARD9, NAP1L5,
SYNGR4, TMEM129, COPG1, ENTR1, LRFN4, SASS6, CASP8, NOC4L, AUTS2, ZNF713, ALDH6A1, NAA40, TMEM256, KCNA3, RNF19A, TRPV3, OTUB2, APOBEC3C, ADAM32, IGFLR1, TAF1, CCDC59, MDH2, KLF2, IKZF2,
TMEM52, RALGAPA2, FAM171B, KMT2A, GTSF1, ACYP2, GPHRB, NSMAF, SAMD4A, SLIT1, GRAMD2B, E2F8, IQGAP1, SESN2, JAKMIP2, CD46, TP53I13, XYLT2, LAIR1, SLC2A9, ROBO4, UNK, ADGRB1, NFE2L1, IFT70A,
ENOSF1, BTBD7, RAD23A, CNIH2, RTL6, ATN1, MINDY4, ANKRD35, KANSL1, CCDC87, KIF14, ILKAP, OSCAR, PTRHD1, CIDEA, PEG10, LIX1L, WDR74, ZNF527, WDR26, RCOR2, RHOQ, ZNF439, NIBAN3, MARS2,
KLHL24, CMPK1, FIMP1, TSLIG1, TMEM253, HNRNPF, TBC1D19, DMAP1, C5orf63, PRORP, FTSJ3, ZNF350, UBE4A, AIRIM, DNAI4, ZFP1, MYO1G, DOC2A, UBA3, LRRN1, NUDT2, CDC25A, ACVRL1, ANTXRL, KRT7,
TMEM87A, NRL, KMT5A, TOMM20L, ENPP5, C15orf40, ZNF710, MPV17, AS3MT, EN2, PPP1R2C, RFLNA, ZNF90, EEPD1, TMEM245, GLE1, MSRB1, SLC46A3, THBS3, ALDH4A1, SLC30A6, DGUOK, PIM1, CCDC86, UBE2G2,
GNB2, CTTN, B4GALT7, CCDC38, PREX2, TOMM20, NECTIN1, NR4A3, XPNPEP1, EDN1, EML1, FAM110A, NMI, PLPP1, AK5, ERC2, APLP2, HUS1, PSKH1, MRPL1, SPATS2, S100A4, KHK, VPS37B, PIK3R2,
KAT8, LSAMP, INO80B, TRAV19, LCE1D, CHURC1-FNTB, FBXO22, GPR82, MRPS28, DRC12, ZNF511, CDK18, DNAAF5, CMC4, ZFP62, H2BC5, PKN1, MICAL3, PRKCE, CHMP6, HSD17B7, ADPGK, EPC1, ZNF383, RPL37A,
CLEC18A, COX7B, TONSL, CCDC7, MYO1H, ZNF346, PSME3IP1, AAR2, JPT2, THAP12, BAG5, SLC9A6, SMAD3, TACC2, ZFP36L2, PITPNB, INTS13, MDGA1, CBX4, SERPINB1, OSMR, EEF1AKMT4-ECE2, ASMTL, TMEM214, RPL22,
ZNF736, LRRCC1, MIX23, BCL9L, LMNB2, CABP4, MED10, ITPRID2, LRRC4, IGLL1, HDAC4, POLR1E, SNIP1, ARL8A, NDUFS5, SF3B4, STON2, PPA1, OLR1, EIF2A, MSH6, CDKN2A, CPLX1, SH2D4B, CHI3L2,
CKAP4, ZNF75D, NELFCD, LMO2, DTWD1, KCNJ2, ABI3, XAB2, TATDN3, TFG, WDFY2, CMTM8, TRAPPC6B, HOOK1, RNF141, TRAK2, NUDT9, PTAR1, NPHP3, ZC3HC1, FADS6, TCN1, ZNF865, BTD, NELL2,
CATSPERD, DNAJB13, RNF121, ENDOG, GON7, RAB19, PHLDB3, PDCL3, CCDC3, GLRA3, GORAB, NUSAP1, XTBD1, GNG5, XPOT, LIAS, CSAD, NOP10, ZFY, ENO1, CR1, OAF, ABLIM1, KCNK2, GSC2,
BECN1, FAM241B, PLEKHH1, LDHB, OTOGL, TRAF1, TRAV3, FHL2, BCL11B, COPS9, GCH1, ITPKA, LRP11, DAGLA, RIPOR1, DRC9, EIF2D, BUD31, PGK1, DEAF1, DERPC, METTL21A, LHFPL2, BRK1, TIGD4,
WDR55, ATXN1L, PIGV, TMSB15A, UBE2Q2, ZXDC, EPM2A, ZBTB4, CA5B, USP12, TMEM86A, ZNF563, SNPH, ARHGAP22, TELO2, NTAQ1, PLD2, ATF7IP, GATA3, RHBDD2, ID1, SUN1, ZNF71, ZCRB1, PTOV1,
GOLGA4, MELTF, TRPC6, ANKRD13D, NOLC1, LEPROT, SSX2IP, ARPC2, ZNF837, RAPGEF5, SOAT1, TFB1M, GPX8, EMC7, MDS2, EXPH5, NUDT12, FERMT3, RINL, GRAP2, FAXDC2, TASOR, ABCB6, HECTD3, HGH1,
TMEM9B, JHY, THOC7, TTC23L, MEGF8, WDR1, TSEN15, RBM42, TSPAN10, SEPTIN8, SPSB1, DNAJB1, TUSC1, SEC24C, UMAD1, RNASEH2C, ZNF214, DNAAF1, EAPP, FCRL6, CYB5A, CBL, TGM5, TGFB2, DPP9,
EIF5A, GLCE, SCARB1, CLCN2, FAABTP, YJEFN3, SNRNP200, TNNC2, FEM1B, GADD45GIP1, LY6E, MTUS1, CEP55, TSSK6, RCN3, BMX, NIM1K, FBXL7, LCOR, CACHD1, DVL2, RNASEH2A, TFE3, NCOA7, CENPP,
ASF1B, ETF1, ADAMTS17, PPM1D, ZNF219, ZNF286A, RGP1, CALHM2, SLC25A28, YTHDF3, ARHGAP32, CHST14, PRKX, SMIM7, NRDE2, PSMB5, UBTD2, PTPN13, WDR77, SZRD1, MAPK15, STMN3, CARD11, MRPL16, ADGRV1,
TNFRSF13B, EFHB, INPP5E, DDX39A, EPS8, GPALPP1, SF3A3, SLC3A2, MBLAC2, CRIPT, AARD, LCN10, KRABD2, KRTAP21-3, RALGAPB, SRRM2, CFAP61, PREPL, FIG4, STOX2, C1QTNF1, DDX60, YJU2B, LTV1, ZBED8L,
WSB1, PASK, TTBK2, DENND4B, NTN1, SPATA20, KLF6, POLK, DENND5A, ZNF585B, TCN2, ARAP1, SOD2, BRMS1, DUSP19, ZNF827, TCF3, ASH2L, HEATR1, GPANK1, AKT2, ZNF566, MAPDA, EPHA1, NTHL1,
OGA, KLHDC2, ERICH3, HSP90B1, ASB6, ANKRD13B, HGSNAT, RPS6KA5, WNT7A, BTG1, ESPL1, POC1A, DHX58, ERH, LRSAM1, AHCY, OR6K3, CRISPLD2, UVSSA, HAGHL, POLR3E, ARL6IP1, AKR1B1, TXNIP, NENF,
ZNF638, DUSP7, PDLIM5, TACSTD2, SLC25A13, ZNF85, POC1B, BSX, RAB33B, CD79A, PPP4R3A, HABP4, NIPAL3, USH1G, MTG2, SHOC2, VPS26C, FAF1, NABP2, DDX27, MED25, CNOT11, CCDC88A, TET1, BIRC6,
ARG2, ANKHD1-EIF4EBP3, ASRGL1, TAF1D, LARGE1, BRAP, PRPF19, CDCA3, ASS1, DCUN1D3, GDF15, PDIK1L, SMIM26, GML, GINM1, EPS15L1, SELENOH, GSDME, RAB6B, NECAP2, RTL8C, LRRC34, NEMF, LAMA4, SPRYD3,
STK40, SS18L2, TCEANC2, C6orf58, SLFN11, ITK, EP300, CAMK2D, COMMD8, XRCC1, UBL7, MINDY1, MGAT4A, ADM2, SIPA1L1, CHGB, PIP4K2B, ZNF226, DOHH, CCT6A, WBP1, EFNB2, SCRN3, PPFIA1, SMIM30,
ATP6V1B1, XPO1, PIK3C3, GPR63, TOR2A, UROS, DRAM1, ABCD2, RRP1, ADAMTS6, PMPCA, DNAJB14, ZNF154, LIPA, CDK2, FGGY, PRRG4, TTK, CREM, TMCC3, MT-ND2, NDUFS4, ZIK1, EPAS1, SEMA6C,
CCDC9, ITGAL, POFUT2, IGBP1, PCDHGA10, FBXO25, PTPRU, BCCIP, RNF43, COX11, PDCL, PMS1, FKBP14, LRRC17, PAH, ZNF512B, BIN1, BIRC3, MRPL36, MOSPD2, RCSD1, ABHD15, HCCS, NCOA1, CYP24A1,
PTEN, ZNF493, PRKN, CPXCR1, MRPL15, SH2D3A, CAV2, ALG9, CD74, NOTCH2NLA, ZNF486, MRPL55, SGCB, BROX, BRD9, SLC2A4RG, SNX12, RNASE11, REPIN1, GAN, TBC1D10B, COPS4, ATP23, SPSB3, PRR25,
TASOR2, PSME3, CALM1, CAMKMT, PPP1R14B, F2R, IQGAP3, NAA38, LIFR, LNX1, RNPEP, MLXIP, HSPB6, VANGL1, SOCS6, HROB, NUDT6, BMS1, PMAIP1, FKBP8, RPS6KA3, RIC8B, CEP19, TNFSF8, NEFH,
GTPBP2, FAR1, ZNF324, NOCT, RUVBL1, GPR108, BARD1, STK10, RPAP1, MEIOC, KATNA1, HSD17B10, LYRM9, TCF24, LINC02694, SOCS7, EEF1E1-BLOC1S5, DNAH10, MIB1, EXT1, EID2B, RALB, SGCE, EIF1AD, GVQW3,
CD248, XRN2, LRRC74B, DCAF7, POP5, CENPI, STARD10, KIN, ILF3, TMEM69, RUMY1, ZBTB49, PNPLA3, YPEL2, TXLNA, TRIO, ARB2A, MSS51, ZNF695, ADNP, ELAC2, HAGH, DCAF15, SLC25A27, STK33,
RAB12, FGD3, COX18, TMEM41B, UGGT2, OS9, NACC1, TPM4, PSMA2, RIDA, HGF, MRPS31, POLDIP2, RBCK1, ADGRL1, KLHDC9, NT5DC2, CAMSAP2, ARL6IP5, GMDS, RAB5IF, TRIM66, YEATS4, ZMIZ1, FBXO31,
ZNF593, ZKSCAN2, C19orf48P, ABHD17A, RNF181, DBI, NUDT21, MIER2, ORC5, RIMOC1, MTBP, NPM3, PTK6, ACVR1, IFT25, TNKS, CNTN5, SNRPE, LTBP3, HAPSTR1, FBF1, FAT1, TIAL1, PCNX3, SLC14A2,
LEP, BAALC, NPRL3, SNX15, HMGA1, PRPF18, RSF1, HAAO, PLEKHG1, STARD6, SPPL2B, BAIAP2, ALS2CL, EDN3, EDRF1, POLR3D, ZNF281, ZSWIM8, SEPTIN4, SIT1, CTCF, TAGAP, TP53BP1, CENPS, RIMS1,
CA2, PPP2R2A, URGCP, LRRC56, ZBTB34, MORN5, TMF1, RHOB, POU2F1, STAT6, PPP1R11, PEX1, C3orf52, RNF150, BEND5, NR1D1, DAO, KHDC1, TBCK, PARP1, OOSP2, BACE2, SLC38A1, NOS3, TMEM170A,
PET117, TMEM59, AFF2, RPS15, YIPF2, DCAKD, H1-5, C11orf65, UTP23, BOD1, MBTD1, GPR180, ZC3H6, MICOS13, ARL6, EME1, FBXL4, DCBLD1, LRRC75A, ZNF234, C12orf57, ARMCX5, MKNK1, GUSB, LCTL,
R3HDM1, COL14A1, COXFA4L2, NOTCH2, C2orf42, CIRBP, IPMK, POU2F2, FXYD2, AKIRIN1, KLK2, HLA-A, HDDC2, CA14, EMC4, CDON, STPG3, ERCC4, TRPC4AP, CAPN7, DGCR8, CEP350, ZNF860, MRPL9, C22orf15,
TRMT61B, SNAPIN, IRF3, E2F1, IRX3, IRS1, MRPL33, PURB, KIAA0319L, PDGFC, FZD8, MPC2, TMTC3, FAM222B, C18orf54, NET1, EDEM2, TBC1D2, COL19A1, RNF151, KIAA1958, VPS54, WHAMM, TMEM14C, APOO,
CBLB, NR1D2, RFESD, GMPS, BEX1, BBS10, HEMK2, BCL10, HP1BP3, RIOX2, MED1, PYGO2, KASH5, DNAAF9, SAMD12, RPS23, TRAPPC6A, SLC4A2, TGFA, JADE3, TMEM219, DYNC1LI1, NAV2, TGFB1, VPS9D1,
KCNJ10, NSUN6, RELA, RAB18, CHRNA5, APRT, SNRPD2, MID1IP1, WDR75, CTSZ, G2E3, ANGPTL4, FOXA3, KRT15, TNNT1, NUS1, PHACTR4, AMH, GINS2, TMX3, FABP5, EFNA3, RAP1GDS1, PLP2, CNTFR,
MRPL30, PPP1R3E, CCDC12, NUAK2, KIF22, RETREG1, HOXC5, ATF2, SESN1, TM7SF3, KLHL11, MED4, SNAPC1, ZNF410, MAN2B1, ZNF354B, SMG6, ZSCAN20, VIRMA, UTP18, H2BC17, IREB2, QRICH1, EIF4G3, HAVCR2,
OSGEP, TMEM131L, SNX17, KNOP1, PAQR4, PHF3, FAM43A, KLC2, ABCG4, DOCK10, KCTD21, VPS29, SORT1, ASDURF, ZNF580, NRF1, TAC1, UVRAG, DUSP16, NOTUM, WDR7, SLC35F5, SPATA24, FMO4, BSDC1,
DNAJB11, RESP18, BAG3, DDX19A, PDGFD, DHDDS, TRMT11, SLC2A1, C17orf67, BANF1, IGSF9, USP34, TMEM147, CNPY2, CRIP2, BFSP2, NPRL2, SPN, ATAD2, ANKRD49, RPL17, BHLHE40, TRAF3, TCEAL1, PSME2,
FOSB, MREG, ADPRHL1, ZBED11, POLR3B, AKTIP, KIF13A, PAFAH1B2, SIRT5, TRIP6, VMA22, TMA16, PYCR2, LTBR, ANO1, LSM7, ACSL4, ANO6, C1QL1, H2AZ2, LRG1, MED15, TAF1C, ASCC2, HMGN2,
CFAP298-TCP10L, PEX14, RHOT2, KCNE2, SACK1D, RLF, PNMA8A, KRR1, BCAS2, IFT122, DDI2, CHKB, COX5A, LRRC14, CHDH, WASHC2C, NKAP, C9orf43, UNC93B1, FCRL3, PGAP4, NAA20, TNFRSF1A, OTOP2, STIMATE,
ZC3H8, B4GAT1, KBTBD2, RPL30, MPP7, KCNJ5-AS1, EIF2AK1, ZNF202, DCUN1D5, PPT1, CCDC175, CCNT1, PPP1R10, ZFTRAF1, ECHDC2, CD99L2, KANK2, SEC63, CD6, ZNF79, LRIG3, ZBTB24, TEX261, TMEM256-PLSCR3, GRK3,
FBXL20, SBNO2, ACTN4, COMT, PINX1, KDM1A, CCZ1, SUPT3H, B4GALNT2, DDX19B, ODAD1, ATOSB, MAMDC4, CCM2, SARS1, LTBP4, ADAM22, TMCC1, CDC50B, KANK1, SNRPD1, RAB2B, DISC1, PDZK1IP1, POLR1D,
KCTD11, IFITM3, NDUFAF4, TMEM209, KDM2A, TMEM154, YTHDC1, UBE2N, UBE2B, POP1, IL4I1, HUWE1, JDP2, ATIC, MORN1, NDUFV3, RPUSD2, RPL38, CD34, IFI44, NR2F1, CCDC157, COQ10B, CENPX, PLAGL1,
VPS36, ZNF721, COX10, MCUB, ESAM, C19orf73, SEH1L, STT3B, FBXO17, CACUL1, PVR, CCDC24, PIGU, PLXNB1, C17orf113, CREB3L3, CFAP97D1, SPATS1, NME9, ZNF57, MED26, CCDC14, KIF21A, HIVEP1, ZFR,
CLMB, SUMF2, ERP44, MPHOSPH9, MAGOHB, ZIC2, PSMA8, KIF5C, TNFRSF19, APOOL, ZMYND15, FOSL2, JRKL, ATG14, FAM221A, SSH3, RIGI, EEF1AKMT1, TIA1, GPATCH3, MFSD1, SLC17A7, EIF4G1, KBTBD12, NDUFB3,
MEN1, N4BP2L2, ZMIZ2, GANAB, ZGPAT, CERKL, CDK5RAP3, FAM120B, REST, NELFE, AATF, RPL8, PIDD1, DNAJC28, BATF2, RDH11, TIMCC, ASAP2, RANBP2, PRUNE1, CCNJ, POPDC3, SAXO1, ZBTB40, DNAI7,
GRN, POLR2I, AQR, DONSON, PPP2CB, TEAD4, PTBP3, B4GALNT1, BCL7B, FAM53B, ZCCHC4, WDR41, PGBD5, FAM229B, SRP14, HSPA4, ATG16L1, SCG2, EDDM13, MRPL37, TMSB4Y, BCAP29, SETMAR, MDFIC, RBM4B,
CLASP2, MRPL14, NKD1, MTHFSD, CD63, ZNF738, BRD2, RPL36A-HNRNPH2, NT5C3A, RLIG1, MAG, TRAPPC13, USP39, CACTIN, PSMD11, TAF12, ADK, VXN, ANKRD26, ARL2BP, DDX50, H2BC12, EHMT2, MIR9-1HG, FOXJ1,
MCHR1, GDPD5, POMP, LCE4A, HRAS, RAC3, MKRN1, G6PC3, FNDC3B, EXOSC3, SNTG2, C8orf88, ZNF714, NACAD, PI4KB, CCSAP, LIMD2, SCYL1, GDPGP1, PTCD1, CLCN5, DOK6, RAD52, PLCB3, POGLUT1,
TRAV5, PDLIM7, DDHD1, LAMTOR5, WAPL, UBXN10, MYH10, ERICH6, DPH5, PSMD10, SORBS2, XPR1, BCL3, PRR36, SULT2B1, C11orf97, ATXN10, FGF8, LRRC3B, ITPR2, CDK17, RNF24, DCAF11, ATAD1, MYO18B,
PTH2, TRMT10A, PRSS16, DLD, COX5B, FBXO33, SLC66A3, CBLN3, CCDC174, LOXHD1, SRP9, TM9SF4, ZNF260, LATS2, FBXO7, DELE1, DHX34, CELF2, RORB, CD274, TMEM164, PDCD2L, PCK2, SHISA4, ASCL4,
PWP1, LINS1, NACA, ZCWPW1, RGL1, MRPS26, PLA2G6, ADCYAP1, MYO19, SERTAD4, SENP5, ELK3, NCR3LG1, TKT, RPL5, SELENOI, BBIP1, TNKS2, TNFRSF11B, TRIM56, CCNB1, ELMO1, MTIF3, PDCD1LG2, FOXO1,
CD70, DCTD, NFATC2, AMACR, SUPV3L1, TUBB2A, PROSER1, MAP7D2, IMPA2, HEATR5A, TBX4, HSDL2, MAGEE2, KANSL2, DNLZ, LMF1, ARL4A, ZRSR2, ZNF248, GLIPR1L1, IMMT, ATP6V1F, VTI1B, SLU7, DEMA1,
KPNB1, CCNY, ACTG1, AGBL5, PRRC2C, IST1, COQ10A, TUBA1C, FANCC, IRS2, DUSP10, MAP4, BAK1, OGFR, FGF22, TTC14, RPS21, MINK1, STK32C, MAP2K3, SLC60A2, GPR146, JUN, RBM23, ZCCHC9,
KDM8, SUSD1, OGDH, ZDHHC13, ILDR2, LOC645967, CFAP36, NR1H2, FAM162A, ZNF285, ADGRA3, SMARCAL1, ZNF574, AZIN2, P2RY6, ZBTB8B, VWCE, POLG2, SAT1, ZNF709, PDS5B, HMGXB3, PGF, BMPR1B, NOAZFP,
ZBTB12, ZNF184, INTS4, PLEKHG4, LTAP1, DOCK9, BEND6, CD2BP2, TM9SF3, FAM171A1, TP53TG5, LIN28A, GPN3, MTA2, HOXD11, MRPL21, NEMP2, NSUN7, NANOS1, VAPA, NUDT19, DEPDC1B, LITAFD, CCDC121, CLTB,
RNF152, ZNF654, AP3D1, CRTC3, TPRA1, KLLN, PRRC1, MAML2, NIPSNAP2, CNOT6, DIS3L2, TEC, ZNF32, CREB3, OPLAH, LGALS3BP, TAF4, CHST12, MRPS35, NLN, SLC12A6, ZNF200, XRCC4, MXD4, FAM32A,
ELMOD2, TMEM63A, SBDS, ARFGEF2, OXA1L, PI4K2A, MAPKAPK2, ING2, CBX3, RHOT1, BAG6, FGF10, NBR1, CD2, MFAP1, DVL1, SSR2, TRIM45, ABCB9, FUCA2, RASSF8, GNS, TRMT2A, CIMAP1B, PCSK4,
IQUB, PHF19, RBM3, LYPD3, FRMD6, COX6B1, PARL, UBE2D3, STXBP4, MRPS21, EHBP1, MRPS18C, NSUN4, BACH1, KAT7, ABITRAM, KMT2C, NAXD, RWDD1, LATS1, PDHX, TRIM44, PIK3CA, PRKD3, FLVCR1,
FBXO43, ANXA9, TMEM59L, IFFO1, KLHL2, BMI1, TMEM121, MSX2, EXD2, BBS9, PPP1CA, PXMP4, CAD, BAHCC1, GSE1, ZFP37, NTNG2, SPACA5, ADISSP, RHEBL1, SP1, CHMP1A, TUT4, ING1, RPLP0,
PIN4, NDUFAF7, SKA3, ZCCHC17, LRRC40, TMEM87B, NFYC, MLF1, CAMK2G, ELOVL5, ABHD12, WASL, MPHOSPH10, TMED5, PRDX5, ZSCAN25, KIF4A, HOXA4, MIEF1, INTS6L, KDM1B, AHCYL1, CDC42EP3, SLC8A2, IKZF3,
KIAA1328, SUMF1, RAB33A, DCAF10, SCN1B, MTERF3, HS1BP3, PEA15, ESRP2, TM9SF1, PEAK1, NBDY, CDV3, NAT14, MYOM2, GRIN1, MAPRE1, B3GLCT, FOXO6, CHD4, PDXK, GEN1, USP38, SPOCD1, NDUFA2,
CELF6, DLEC1, PTPN11, CASZ1, ITGA5, PRH1, CDK5RAP1, PKIB, DBT, EGR4, DCTN5, SAP18, ZFTA, CDK14, APLF, CDH11, C5orf34, TSPAN13, IRAK2, TBL1X, PTCD2, VSIR, ZNF674, MRPS18A, ASPH,
EFNA1, EEF1D, FKRP, SYS1, GPBP1, ZNF507, LTN1, ETS1, RPL14, TIPE2, NUP54, NUB1, CFAP144, LAMP2, CRB3, PCYT2, CDC16, NUFIP2, OAZ2, TLN2, PDE1A, GIMAP8, RBM8A, CPSF7, IFT81,
POLR2G, PRKAA1, CNOT7, RENBP, PSMC4, RNF11, REL, MYNN, ANKS6, JADE2, ZFYVE9, GATM, UBAP1, MRI1, CNP, PTPN22, PDGFRL, NRXN2, EXOC8, CHCHD6, ZNF746, RUNDC1, TMBIM4, MON1B, RAMP1,
ZNF418, SLC26A2, SPRYD7, SYT1, PPP1R13B, ACP6, RPS15A, IL15, HASPIN, C17orf100, MTNAP1, CRLS1, ANKLE2, YIF1A, SP4, FDFT1, SPACA6, CNST, FRS3, PXMP2, PDE7A, DCHS2, TDP2, APBB1IP, KCNS2
